dentinogenesis imperfecta
Danio rerio, Alliance of Genome Resources disease annotations

A tooth disease characterized by discolored, opalescent teeth that has material basis in mutation in the DSPP gene on chromosome 4q22.

Identifier: DOID:4154
Synonyms: capdepont teeth; Dentinogenesis Imperfecta 1; Dentinogenesis Imperfecta, Shields Type 2; Dentinogenesis Imperfecta, Shields Type Ii; DENTINOGENESIS IMPERFECTA TYPE 2; Dentinogenesis Imperfecta without Osteogenesis Imperfecta
Parent terms: is a autosomal dominant disease; is a tooth disease; is a Tooth Abnormalities
Child terms with annotated genes: osteogenesis imperfecta type 1 (2)
Evidence codes: IEA electronic annotation

Associated genes (2):
- col1a1a (collagen, type I, alpha 1a): implicated via orthology, IEA based on COL1A1 (Hsa)
- col1a1b (collagen, type I, alpha 1b): implicated via orthology, IEA based on COL1A1 (Hsa)
